Perry Syndrome
Homo sapiens, Harmonizome dataset DisGeNET Gene-Disease Associations

Perry syndrome is a rare inherited neurodegenerative disorder characterized by rapidly progressive early-onset parkinsonism, central hypoventilation, weight loss, insomnia and depression. (Orphanet Rare Disease Ontology, Orphanet_178509)

Link: https://www.disgenet.org/browser/0/1/0/C1868594
Set type: disease
Association: gene-disease associations curated from genetic association studies
Measurement: genetic association by data aggregation from genome-wide association and other genetic association studies

Genes (17):
ARHGEF7, ASCC1, BRD4, CAP1, CD40, DCTN1, HACD1, HCRT, LNPEP, NFKB1, SERPINB6, SLC11A2, SLC36A1, SNCA, SORBS1, TARDBP, TH
